Organism: Canis lupus familiaris
Source: Gene Ontology annotations
Aspect: molecular function
Evidence codes: IBA biological aspect of ancestor; IEA electronic annotation

Genes annotated directly (1):
- IL2 (interleukin 2): enables, IEA; IBA

Genes annotated directly: enables, IEA (4):
- TIMM50 (translocase of inner mitochondrial membrane 50)
- IL21 (interleukin 21)
- ECM1 (extracellular matrix protein 1)
- GATA3 (GATA binding protein 3)

GO term: interleukin-2 receptor binding
Binding to an interleukin-2 receptor.
Identifier: GO:0005134
Parent terms: is a cytokine receptor binding; is a growth factor receptor binding
